Organism: Homo sapiens
Source: Enrichr library PFOCR Pathways 2023
Set type: genes read from a pathway figure of a published paper
Resource: https://pfocr.wikipathways.org/

Genes (9):
- ADA (adenosine deaminase)
- ALB (albumin)
- CP (ceruloplasmin)
- CSTA (cystatin A)
- CSTA1
- CSTA2
- CSTDC4
- GAST (gastrin)
- TNC (tenascin C)

Gene set: PMC7693799 F5
Study: PMC7693799
